# autosomal dominant Emery-Dreifuss muscular dystrophy 5

Organism: Homo sapiens
Source: Rat Genome Database disease ontology annotations
Evidence codes: IAGP association of genotype and phenotype

An Emery-Dreifuss muscular dystrophy that has material basis in an autosomal dominant mutation of the SYNE2 gene on chromosome 14q23.2.

Genes annotated directly (1):
- SYNE2 (spectrin repeat containing nuclear envelope protein 2): IAGP from ClinVar; IAGP from OMIM; IAGP from ClinVar PMID:16199547; 6 more

Identifier: DOID:0070250
Synonyms: EDMD5; Emery-Dreifuss muscular dystrophy 5; SYNE2-related condition
Parent terms: is a autosomal dominant disease; is a Emery-Dreifuss muscular dystrophy
